microRNA: dre-miR-196b
Species: Danio rerio
Database: miRecords validated targets

Validated targets (1):
- hoxb8a (homeobox B8a): PMID 18096665
